positive regulation of mitochondrial DNA replication
Canis lupus familiaris, Gene Ontology annotations

Any process that increases the rate, frequency or extent of the process in which new strands of DNA are synthesized in the mitochondrion.

Identifier: GO:0090297
Parent terms: is a regulation of mitochondrial DNA replication; is a positive regulation of mitochondrial DNA metabolic process; is a positive regulation of DNA-templated DNA replication
Regulates: positively regulates mitochondrial DNA replication
Aspect: biological process
Evidence codes: IBA biological aspect of ancestor; IEA electronic annotation

Genes annotated directly (2):
- ENDOG (endonuclease G): involved in, IEA
- SSBP1 (single stranded DNA binding protein 1): involved in, IBA
